# spindle envelope

Organism: Homo sapiens
Source: Harmonizome dataset COMPARTMENTS Text-mining Protein Localization Evidence Scores
Set type: cellular component
Association: protein-cellular component associations from automated text-mining of biomedical literature
Measurement: association by text-mining

An organelle envelope that surrounds the chromosomes and the central part of the spindle apparatus during mitosis and meiosis; observed in many invertebrates. The spindle envelope consists of membrane layers, called parafusorial membranes, derived from endoplasmic reticulum membrane; in male meiosis it forms during prometaphase and persists until early in the ensuing interphase. (Gene Ontology, GO_0070732)

Genes (6):
ZNF207 BUB3 ANLN CENPE BUB1B AURKB
